carnitine biosynthetic process
Candida dubliniensis CD36, Gene Ontology annotations

The chemical reactions and pathways resulting in the formation of carnitine (hydroxy-trimethyl aminobutyric acid), a compound that participates in the transfer of acyl groups across the inner mitochondrial membrane.

Identifier: GO:0045329
Synonyms: carnitine anabolism; carnitine biosynthesis; carnitine formation; carnitine synthesis; vitamin Bt biosynthesis; vitamin Bt biosynthetic process
Parent terms: is a amino-acid betaine biosynthetic process; is a carnitine metabolic process
Aspect: biological process
Evidence codes: IEA electronic annotation

Genes annotated directly (1):
- CD36_52680 (uncharacterized protein): acts upstream of or within, IEA
